Gene list: gastric cancer cell line
Species: Homo sapiens
Database: Harmonizome dataset TISSUES Curated Tissue Protein Expression Evidence Scores
Set type: tissue
Association: protein-tissue associations by integrating evidence from manual literature curation
Measurement: association by literature curation

Genes (16):
- LGALS3 (galectin 3)
- PLAAT4 (phospholipase A and acyltransferase 4)
- TACC1 (transforming acidic coiled-coil containing protein 1)
- PQBP1 (polyglutamine binding protein 1)
- PPHLN1 (periphilin 1)
- VMA12 (vacuolar ATPase assembly factor VMA12)
- EMCN (endomucin)
- UBE2E3 (ubiquitin conjugating enzyme E2 E3)
- NAA15 (N-alpha-acetyltransferase 15, NatA auxiliary subunit)
- TMCO1 (transmembrane and coiled-coil domains 1)
- PRSS1 (serine protease 1)
- CNPY2 (canopy FGF signaling regulator 2)
- RARRES2 (retinoic acid receptor responder 2)
- RRP7A (ribosomal RNA processing 7 homolog A)
- CTSE (cathepsin E)
- BRI3 (brain protein I3)
